Organism: Homo sapiens
Source: ChEA3 tissue library, lymphatic
Content: genes co-expressed with the factor in samples of this tissue

Co-expressed genes (300):
CD1E, CD1B, ELOVL4, PITPNM2, CHRNA3, CD1A, TCF12, TCF7, RAG1, CALN1, PRKCG, SH3GL3, MTA3, UGT3A2, TRBV4-3, SH2D7, SATB1, SCAI, GAPDHP37, TFDP2, TERT, LEF1, OR10T2, TRBV12-5, TRBV12-4,
SLC7A3, PXYLP1, GRAP2, PRSS16, PTP4A2, GAL3ST4, EPHB6, ARPP21, MCHR1, IKZF2, PAFAH2, PLCL1, AOX3P, MAP1A, CHD1, RAG2, TSHR, TBATA, TRBV5-7, PTCRA, ABCG4, RP1-37N7.5, TRBC2, CAMK4, SMPD3,
ABCD3, CCR9, TRBV12-3, EI24P2, E2F2, GJB6, HDAC7, BCL11B, TENM1, SLIT1, GSE1, CD8B2, SRY, KRT17P1, RP11-126O22.8, CCL25, TRBV8-2, EDEM1, IGHVIII-67-4, ST8SIA2, OR10T1P, STMN1, MKI67, CD8B, FBXL12,
PRSS59P, DRP2, AOX2P, CEP128, CYP2U1, CIB2, TBC1D19, ZNF496, HES3, NAT14, TRBV3-2, RAD23BP1, RPL7P45, NLGN4X, MOB1B, DNTT, SSTR3, NUCB2, MED13L, THEMIS, TRBV5-6, TUBB, LDLRAD4, SOX4, ARL5C,
UHRF1, ADA, TRBV30, TMPO, USP32P3, IL36A, CD3G, RNASEH2B, CLEC2L, FOXN1, ANAPC1P1, TRBV6-7, CCDC171, LETM1, TOP2A, TRBV1, BEST3, IGHV3-19, MDM4, AC007253.1, NMNAT1P1, HSPA8P20, JPH1, MYB, C11orf16,
TRBV6-2, OR10K2, PPP1R1C, TRBV20-1, TTK, OPALIN, ADGRB2, MSI2, VWC2L, PSMB11, IGHVIII-44, RP11-114N19.5, TRBV15, MTCYBP16, GPRASP3P1, LAIR1, ABCF2P2, TRAJ38, MTCO2P1, ZNF280D, TRBV9, DMRT2, IGHVIII-38-1, RPL17P3, TRAJ13,
NSD2, AXIN2, SLC46A2, TRAJ11, MAL, KLF13, DAPK1, FOXO6, KCNA2, FAM163A, TRAJ40, RP11-524C21.1, ASPM, IRS4, CFC1, TRAV40, ADORA2A, CEP85L, TRBV4-2, TRBV5-5, TRBV13, LZTFL1, PLXDC1, IGHV3-37, TRBV6-5,
EPHX2, PTAR1, TRBV6-6, AL109927.1, TTLL2, DGKA, DEFA6, TRBV6-1, CDK6, KRT17P2, SLC17A8, PNMA8A, NREP, RP11-723O4.6, STOX1, CD4, SNRPFP2, RP11-666F17.2, TRAJ51, NEIL3, TRAV41, CEP70, CBX2, SMC4, ITPR2,
PAX1, PTGDR2, PAXIP1, ATP10B, RPL35AP18, MNS1, H2AC8, TRBV10-3, PCSK5, NPY, H2BC12L, LYST, MAPK4, IGHVII-43-1D, KCNG3, SLC7A6, GALNT7, EPX, IRS1, H2AC14, AC006994.1, SH2D1A, HOMER2P2, H2BC7, GPC2,
PELI2, GCNT4, TTC7A, CUX1, CD38, H2AC20, TRBV5-3, HNRNPA3P11, TRBV4-1, LIG4, ARHGEF7, MPHOSPH9, KRT5, HSPA8P3, TRAV26-2, TRAJ7, RP11-311H10.7, ARHGAP19, H2AC16, CTCF, TRAJ14, PSIP1, CYP26B1, CTB-14A14.2, H2BC13,
TTC24, TRAJ5, CAPN11, TRBV7-4, CAPSL, KCNA1, TRBV8-1, H2BC14, H3C10, TNRC6C, IGHV3-42, KCNIP3, TRBV7-2, KANSL1L, GFI1, H2BC5, LIN28B, EXOC7P1, VDAC1P13, RAB42, H2BC9, RP11-127H13.1, RP11-17E4.1, PRL, GS1-111G14.1,
TRBV5-1, H2BC17, PHF20L1, ZBED2, CD1C, SLC9C1, TRAJ45, SBK1, ACSM6, AGTR2, GABRA1, RP11-764I5.1, RP11-424C20.2, GULOP, GLCCI1, CBX5, H2BC6, OSBPL5, LDHAP2, RMND5A, UMODL1, H2BC4, SNRPGP18, BAHCC1, LMNB1

Transcription factor: BHLHE23 (basic helix-loop-helix family member e23)
